Organism: Macaca mulatta
Source: Gene Ontology annotations
Aspect: molecular function
Evidence codes: IEA electronic annotation

Genes annotated directly (1):
- HSD17B14 (hydroxysteroid 17-beta dehydrogenase 14): enables, IEA

GO term: D-threo-aldose 1-dehydrogenase activity
Catalysis of the reaction: a D-threo-aldose + NAD+ = a D-threo-aldono-1,5-lactone + NADH.
Identifier: GO:0047834
Parent terms: is a oxidoreductase activity, acting on the CH-OH group of donors, NAD or NADP as acceptor
